regulation of cellular amino acid metabolic process (GO:0006521)
Mus musculus, miEAA, GO Annotations indirect mature

microRNAs (1):
- mmu-miR-96-3p
